# ABalpaappp

Organism: Caenorhabditis elegans
Source: Alliance of Genome Resources curated wild-type expression

embryonic cell

Genes expressed here (2):
- egl-18 (Putative transcription factor egl-18): (Nematoda Life Stage, in situ reporter) PMID:11532911
- elt-6 (Transcription factor elt-6): (Nematoda Life Stage, in situ reporter) PMID:11532911

Identifier: WBbt:0006171
Parent terms: is a embryonic cell
